CDK11A (cyclin dependent kinase 11A)
Homo sapiens, KEA3, PIPs library

Content: binding partners predicted by PIPs

Interacting proteins (9):
- FYN (FYN proto-oncogene, Src family tyrosine kinase)
- PSEN1 (presenilin 1)
- RAB5B (RAB5B, member RAS oncogene family)
- PABPC4 (poly(A) binding protein cytoplasmic 4)
- ATR (ATR checkpoint kinase)
- CTTN (cortactin)
- ACTG1 (actin gamma 1)
- RAB5A (RAB5A, member RAS oncogene family)
- GTF2B (general transcription factor IIB)
